Gene set: positive regulation of dendrite extension
Species: Homo sapiens
Database: Harmonizome dataset GO Biological Process Annotations 2023
Link: http://amigo.geneontology.org/amigo/term/GO_1903861
Set type: biological process
Association: gene-biological process associations from curated gene annotations
Measurement: association by literature curation

Genes (18):
- CPNE9 (copine family member 9)
- SYT4 (synaptotagmin 4)
- ITSN2 (intersectin 2)
- SMURF1 (SMAD specific E3 ubiquitin protein ligase 1)
- CPNE6 (copine 6)
- SYT1 (synaptotagmin 1)
- SYT2 (synaptotagmin 2)
- NEDD4L (NEDD4 like E3 ubiquitin protein ligase)
- RIMS1 (regulating synaptic membrane exocytosis 1)
- RNF157 (ring finger protein 157)
- CPNE5 (copine 5)
- PLAA (phospholipase A2 activating protein)
- SYT17 (synaptotagmin 17)
- UNC13A (unc-13 homolog A)
- SYT3 (synaptotagmin 3)
- SYT14P1 (synaptotagmin 14 pseudogene 1)
- RIMS2 (regulating synaptic membrane exocytosis 2)
- RASAL1 (RAS protein activator like 1)
